Disease: primary ciliary dyskinesia 1
Species: Homo sapiens
Database: GenCC gene-disease validity submissions
Identifier: MONDO:0009484

Genes (1):
- DNAI1 (dynein axonemal intermediate chain 1): definitive (autosomal recessive, ClinGen) PMID:2147183 PMID:7698982; strong (autosomal recessive, Labcorp Genetics (formerly Invitae)) PMID:16858015 PMID:29363216; strong (autosomal recessive, PanelApp Australia) PMID:10577904 PMID:11231901; definitive (autosomal recessive, Natera)
